Z1.pppp
Caenorhabditis elegans, WormBase anatomy annotations

post-embryonic cell of pedigree Z1.pppp

Identifier: WBbt:0007675
Parent terms: is a post-embryonic cell

Genes expressed here (1):
- lin-12 (lin-12/Notch intracellular domain): uncertain, WBPaper00002277
